Gene set: CL-11
Species: Homo sapiens
Database: Enrichr library DepMap CRISPR GeneDependency CellLines 2023
Set type: genes whose CRISPR knockout reduces the fitness of a cancer cell line
Resource: https://depmap.org/

Genes (453):
AARS2, ACACA, ACAT2, ACD, ACTR5, ADAT3, AIFM1, AK2, AK5, AKTIP, AMY2A, ANAPC13, ANKRD49, APEX2, ARF1, ARF6, ARHGEF5, ARHGEF7, ARID1A, ARMC5, ASCC3, ASH2L, ATP1B3, ATP2B1, ATP5MG,
ATP5PO, ATXN10, ATXN7L2, AURKAIP1, BAP1, BCL7B, BCS1L, BGLAP, BLM, BNIP2, BOLA3, BRCA1, BRI3, BRPF1, BTAF1, C19orf67, C1D, C5orf15, C5orf34, C9orf78, CACYBP, CAD, CAMLG, CAND1, CARS2,
CASC3, CAST, CASTOR2, CCDC12, CCDC144A, CCND3, CCNE2, CCNF, CCP110, CD2BP2, CD58, CDK6, CDK8, CEBPE, CELF1, CENPU, CEP85, CFDP1, CHTOP, CILP, CISD2, CIT, CLK2, CMTR2, CNOT2,
CNOT6L, CNOT7, COA5, COASY, COIL, COQ2, COQ7, COX4I1, COX8A, COXFA4L2, CSDE1, CSF3, CTC1, CTNNB1, CXXC1, CYC1, CYP2C18, DAZAP1, DDA1, DDX1, DEFB118, DEFB128, DHODH, DIABLO, DLD,
DLST, DNAAF5, DNAJC2, DNLZ, DRG1, EAF1, EDC4, EEF1A1, EFNA3, EIF4E2, EIF5AL1, EIF5B, ELOF1, EPOP, ERCC6L, ESRRA, EXOC2, FAAP24, FADD, FAF2, FAM168A, FAM204A, FAM25A, FAM50A, FANCL,
FANCM, FASN, FCER1A, FCGR1A, FGFR1OP2, FIS1, FPGS, G3BP1, GAB1, GATB, GCN1, GCNT3, GEN1, GIP, GNAO1, GNB4, GOLPH3L, GOSR1, GPAT2, GPBP1L1, GPR160, GTF3C6, GZMH, H2BC26, HARS2,
HBS1L, HIKESHI, HMGN4, HNRNPA1, HNRNPA2B1, HNRNPD, HOOK1, HSD17B10, HSD17B12, HUS1, IDH3A, IDI1, IGF2BP2, IGLON5, ILK, INO80C, INS, INSL5, INTS10, INTS15, INTS4, ISCA1, ITGB5, KAT7, KCTD10,
KGD4, KIF18B, KIFBP, KLF5, KMT5B, KNTC1, KPNA2, KRAS, KRT8, KRTAP10-9, KRTAP12-4, KRTAP19-6, KRTAP21-1, KRTCAP2, LAGE3, LCE1F, LCE2C, LCMT1, LENG1, LIAS, LLPH, LRRC73, LYRM7, MAPK1, MBOAT1,
MBTD1, MBTPS2, MCCD1, MCMBP, MCPH1, MCTP1, MDM2, MEAF6, MED10, MED15, MED16, MED19, MED23, MED24, MED7, METTL1, MGA, MIX23, MLX, MMAB, MOGS, MPHOSPH6, MPHOSPH8, MPV17L2, MRPL12,
MRPL16, MRPL2, MRPL23, MRPL28, MRPL3, MRPL47, MRPL48, MRPL50, MRPS35, MRPS7, MRPS9, MSL1, MTERF4, MTRF1, MYBL2, MYO9B, MZF1, NAA30, NASP, NCKAP1, NCOR1, NDUFA13, NDUFA2, NDUFA5, NDUFA6,
NDUFA8, NDUFA9, NDUFAF3, NDUFAF7, NDUFB1, NDUFB6, NDUFS2, NDUFV1, NFRKB, NIPBL, NME5, NMI, NPM1, NRBF2, NSMCE1, NSMCE2, NSMCE4A, NSUN4, NXT1, OCIAD1, ODF1, OLFML3, ORC2, OSBPL9, OTUD4,
PARS2, PCBD2, PCDHA12, PCM1, PDCD5, PDCL3, PDIK1L, PDSS1, PDZK1, PFN2, PGM3, PHF10, PHF12, PHOX2A, PIGC, PIH1D1, PIK3CB, PIK3R4, PLEKHM1, PMM2, PMVK, PNISR, POLG2, POLR1G, POLR2M,
POM121, POT1, PPA2, PPP6C, PPP6R3, PRKAG1, PSMG1, PTBP1, PTRH2, PUM1, QRSL1, RAB1A, RABGEF1, RAF1, RALGAPA1, RANBP1, RARS2, RDH16, RDM1, RER1, REV3L, REXO1, REXO5, RFK, RHOG,
RICTOR, RIF1, RLIM, RMI2, RNASEK, RNF40, RPL13A, RPL15, RPL21, RPL23A, RPL35A, RPL36A, RPL6, RPL7L1, RPRD1B, RPRD2, RPS10, RPS2, RPSA, RRN3, RTRAF, RWDD1, SCAF4, SCG5, SCO1,
SDHAF2, SDHB, SELENOK, SELENOW, SEPHS2, SERHL2, SERPINI2, SFTPB, SIGLEC11, SKAP2, SLC1A1, SLC25A26, SLC25A38, SLC39A10, SLC4A5, SLC4A7, SMAD7, SMARCA4, SMARCD2, SMG1, SMS, SNRPD3, SOX9, SPINT1, SPRR1B,
SRRD, SSBP1, STAM2, STAMBP, STARD7, STN1, SUCLA2, SULT1A1, SULT2B1, SUMO2, SUPT20H, SUZ12, TADA2A, TADA2B, TADA3, TAF13, TAF1D, TAF5L, TAF6L, TCEANC2, TCERG1, TCF7L2, TDP2, TEN1, TEX46,
THAP5, THOC6, THRAP3, TIMMDC1, TMEM168, TMEM216, TMEM230, TMEM41B, TPRKB, TPTE2, TRIM10, TRMT11, TRMT6, TRMT61A, TSEN34, TTC14, TUBB4B, TUBE1, TWNK, UBA5, UBC, UBE2Q1, UBE2W, UBR2, UMPS,
UNC119, USP1, UTP14A, VEZT, VMA21, VTA1, VTI1B, WBP4, WDR36, WDR70, XPO4, YAP1, YEATS2, YME1L1, YTHDF2, YWHAZ, ZBTB7A, ZC3H13, ZDHHC8, ZNF234, ZNF486, ZNF644, ZNF670, ZNF69, ZNF91,
ZNF93, ZNF99, ZNHIT1
